GO term: forebrain radial glial cell differentiation
Species: Sus scrofa
Database: Gene Ontology annotations
Description: The process in which neuroepithelial cells of the neural tube give rise to radial glial cells, specialized bipotential progenitors cells of the forebrain. Differentiation includes the processes involved in commitment of a cell to a specific fate.
Identifier: GO:0021861
Synonyms: radial glial cell differentiation in forebrain
Parent terms: is a radial glial cell differentiation; part of forebrain generation of neurons
Aspect: biological process
Evidence codes: IEA electronic annotation; ISS sequence or structural similarity

Genes annotated directly (2):
- METTL14 (methyltransferase 14, N6-adenosine-methyltransferase non-catalytic subunit): involved in, IEA
- RHOA (ras homolog family member A): involved in, ISS
